Organism: Homo sapiens
Source: Gene Ontology annotations
Aspect: biological process
Evidence codes: IDA direct assay; IMP mutant phenotype; ISS sequence or structural similarity; TAS traceable author statement

Genes annotated directly (9):
- TTLL6 (tubulin tyrosine ligase like 6): involved in, TAS; ISS
- TTLL4 (tubulin tyrosine ligase like 4): involved in, TAS; ISS PMID:21074048
- CFAP20 (cilia and flagella associated protein 20): involved in, IMP PMID:24414207
- TTLL5 (tubulin tyrosine ligase like 5): involved in, TAS
- TTLL11 (tubulin tyrosine ligase like 11): involved in, TAS
- TTLL7 (tubulin tyrosine ligase like 7): involved in, IDA PMID:25959773; TAS
- TTLL1 (TTL family tubulin polyglutamylase complex subunit L1): involved in, TAS PMID:15890843
- CEP41 (centrosomal protein 41): involved in, ISS
- TTLL13 (tubulin tyrosine ligase like 13): involved in, TAS

GO term: protein polyglutamylation
The addition of one or more alpha-linked glutamyl units to the gamma carboxyl group of peptidyl-glutamic acid.
Identifier: GO:0018095
Parent terms: is a peptidyl-glutamic acid modification
